Compounds and their targets, Probes & Drugs
Organism: Homo sapiens
Each line gives the genes, then the name.

PARP1 (biochemical pActivity 6.02) -> PD181788
PARP1 (biochemical pActivity 6.05) -> PD180697
PARP1 (biochemical pActivity 6.05); PARP2 (biochemical pActivity 6.3) -> BeiGene-290
PARP1 (biochemical pActivity 6.06) -> CHEMBL3092538 
PARP1 (biochemical pActivity 6.09) -> PD217300
PARP1 (biochemical pActivity 6.1) -> PD180446
PARP1 (biochemical pActivity 6.11; cellular pActivity 6.86); AR (cellular pActivity 5.27) -> PD182081
PARP1 (biochemical pActivity 6.12) -> N-(4-Phenylthiazol-2-yl)isonicotinamide
PARP1 (biochemical pActivity 6.12) -> PD218457
PARP1 (biochemical pActivity 6.14); PARP3 (biochemical pActivity 4.82) -> PD132521
PARP1 (biochemical pActivity 6.16) -> T5375608
PARP1 (biochemical pActivity 6.1; cellular pActivity 6.06); TNKS (biochemical pActivity 7.38); TNKS2 (biochemical pActivity 7.39) -> PD183333
PARP1 (biochemical pActivity 6.27) -> PD180129
PARP1 (biochemical pActivity 6.29) -> PJ34 hydrochloride
PARP1 (biochemical pActivity 6.3) -> PD180575
PARP1 (biochemical pActivity 6.3) -> PD183339
PARP1 (biochemical pActivity 6.31; cellular pActivity 6.41) -> PD180224
PARP1 (biochemical pActivity 6.33); PARP2 (biochemical pActivity 7.94) -> PARP-2-IN-1
PARP1 (biochemical pActivity 6.39) -> PD182479
PARP1 (biochemical pActivity 6.46) -> PD218420
PARP1 (biochemical pActivity 6.47) -> PD183427
PARP1 (biochemical pActivity 6.48) -> PD183305
PARP1 (biochemical pActivity 6.51); AURKA (biochemical pActivity 5.26) -> XU1
PARP1 (biochemical pActivity 6.52) -> PD183252
PARP1 (biochemical pActivity 6.54; cellular pActivity 6.28); TNKS (biochemical pActivity 7.08); TNKS2 (cellular pActivity 6.66) -> PD179874
PARP1 (biochemical pActivity 6.55) -> PD217808
PARP1 (biochemical pActivity 6.55) -> PD218128
PARP1 (biochemical pActivity 6.57) -> WAY-620473
PARP1 (biochemical pActivity 6.57); SARM1 (biochemical pActivity 5.0) -> PD217984
PARP1 (biochemical pActivity 6.62) -> Benzimidazole-4-carboxamide
PARP1 (biochemical pActivity 6.62) -> SEW04719
PARP1 (biochemical pActivity 6.65) -> WAY-382659
PARP1 (biochemical pActivity 6.6; cellular pActivity 4.8) -> PD180480
PARP1 (biochemical pActivity 6.7); PARP15 (biochemical pActivity 5.8); PARP10 (biochemical pActivity 5.54) -> CHEMBL3414768 
PARP1 (biochemical pActivity 6.72) -> PD217586
PARP1 (biochemical pActivity 6.75) -> PD181252
PARP1 (biochemical pActivity 6.82); PARP2 (biochemical pActivity 5.76); TRPM2 (cellular pActivity 6.22) -> DPQ
PARP1 (biochemical pActivity 6.85); PARP3 (biochemical pActivity 5.66) -> CHEMBL3092544
PARP1 (biochemical pActivity 6.89) -> PD180360
PARP1 (biochemical pActivity 6.89) -> PD218449
